peroxisome biogenesis disorder 4B
Rattus norvegicus, Alliance of Genome Resources disease annotations

A peroxisomal biogenesis disorder that is characterized by the overlapping phenotypes of neonatal adrenoleukodystrophy and infantile Refsum disease and that has material basis in homozygous or compound heterozygous mutation in the PEX6 gene on chromosome 6p21.1, or overexpression of a heterozygous mutation in PEX6 due to allelic expression imbalance resulting from a polymorphism on the mutant allele in the PEX6 3-prime UTR.

Identifier: DOID:0081433
Synonyms: PBD4B; SCABD1; spinocerebellar ataxia with blindness and deafness 1
Parent terms: is a autosomal dominant disease; is a autosomal recessive disease; is a peroxisomal biogenesis disorder
Evidence codes: IEA electronic annotation

Associated genes (1):
- Pex6 (peroxisomal biogenesis factor 6): implicated via orthology, IEA based on PEX6 (Hsa)
